# metachondromatosis

Organism: Xenopus tropicalis
Source: Alliance of Genome Resources disease annotations
Evidence codes: IEA electronic annotation

An osteochondrodysplasia characterized by the presence of both multiple multiple enchondromas and exostoses that has material basis in heterozygous mutation in the PTPN11 gene on chromosome 12q24.13.

Associated genes (1):
- ptpn11 (protein tyrosine phosphatase, non-receptor type 11): implicated via orthology, IEA based on PTPN11 (Hsa)

Identifier: DOID:0111512
Synonyms: METCDS
Parent terms: is a hereditary multiple exostoses; is a Bone Neoplasms
